Organism: Homo sapiens
Source: Probes & Drugs

Targets (7):
- ADRA1D (adrenoceptor alpha 1D): biochemical pActivity 5.39
- ADRB3 (adrenoceptor beta 3): biochemical pActivity 5.77
- BCHE (butyrylcholinesterase): biochemical pActivity 6.66
- HRH2 (histamine receptor H2): biochemical pActivity 5.12
- HTR2A (5-hydroxytryptamine receptor 2A): biochemical pActivity 5.8
- SLC6A3 (solute carrier family 6 member 3): biochemical pActivity 5.48
- SLC6A4 (solute carrier family 6 member 4): biochemical pActivity 5.42

Compound: PD178776
